glyoxylate cycle
Candidozyma auris, Gene Ontology annotations

A modification of the TCA cycle occurring in some plants and microorganisms, in which isocitrate is cleaved to glyoxylate and succinate. Glyoxylate can then react with acetyl-CoA to form malate.

Identifier: GO:0006097
Synonyms: glyoxylate bypass
Parent terms: is a carbohydrate metabolic process; is a glyoxylate metabolic process
Aspect: biological process
Evidence codes: IEA electronic annotation

Genes annotated directly (1):
- CJI97_002993: acts upstream of or within, IEA
